# Endothelial Cell Of bladder - Urinary Bladder

Organism: Homo sapiens
Source: Enrichr library HuBMAP ASCTplusB augmented 2022
Set type: marker genes of a cell type
Resource: https://hubmapconsortium.github.io/ccf-asct-reporter/

Genes (103):
AC018755.18, ACKR1, ADCYAP1, ADORA3, AGTR2, AOPEP, APLNR, ASB5, ASTN1, BMP5, C1QA, C1QB, C1QC, CACNA1S, CASQ2, CBLN4, CCL2, CCL21, CCN4, CD1C, CILP, CLDN5, CLEC14A, CLEC3B, CMKLR1,
CNTN6, CNTNAP4, COL21A1, COL3A1, COL6A6, CRISP2, CSF2RB, CTD-2206N4.4, CTD-2265D6.2, CTSG, CX3CR1, DCN, DEFA3, DES, DKK2, DPT, ELN, F13A1, FAIM2, FAP, FGF10, FGF6, FIBIN, FMOD, FOLR2,
GIMAP5, GIMAP6, GIMAP8, HBB, HPGDS, ITGA11, KCNA1, KCNA6, KERA, LY86, LYVE1, MEOX1, MMRN1, MNDA, MRC1, MS4A14, MYBPC1, MYBPH, MYH11, MYH3, MYH7, MYH8, MYL1, MYL3, MYOG,
MYOZ2, NRAP, OLFM4, PECAM1, PIK3R6, PPBP, RGS1, RP11-712B9.6, RTL3, SBSPON, SCN7A, SELE, SGCD, SIGLEC1, SLC15A5, SMYD1, SOX17, TCEAL5, TGFB3, TMEM100, TMEM176A, TMEM252, TPSAB1, TXLNB, VCAM1,
WDFY4, ZNF536, ZNF844
